microglial cell proliferation
Sus scrofa, Gene Ontology annotations

The expansion of a microglial cell population by cell division.

Identifier: GO:0061518
Parent terms: is a glial cell proliferation; is a macrophage proliferation
Aspect: biological process
Evidence codes: IEA electronic annotation

Genes annotated directly: involved in, IEA (5):
- CLU (clusterin)
- CSF1 (colony stimulating factor 1)
- CSF1R (colony stimulating factor 1 receptor)
- IL34 (interleukin 34)
- TREM2 (triggering receptor expressed on myeloid cells 2)
